Compounds and their targets, Probes & Drugs
Organism: Homo sapiens

PD082291: TYMS (biochemical pActivity 7.66)
METESIND: TYMS (biochemical pActivity 8.26); TMP1 (inhibitor)
PD082257: TYMS (biochemical pActivity 8.26; cellular pActivity 8.26)
PD081727: TYMS (biochemical pActivity 8.6)
PD084504: TYMS (biochemical pActivity 8.92)
PD082231: TYMS (biochemical pActivity 8.96)
PD083998: TYMS (biochemical pActivity 9.36)
PD059458: TYMS (cellular pActivity 5.74)
Methopterin: TYMS (cellular pActivity 6.0)
BGC-638: TYMS (cellular pActivity 9.48)
Fosifloxuridine nafalbenamide: TYMS (inhibitor)
OSI-7904L: TYMS (inhibitor; biochemical pActivity 10.05; drug target)
IDETREXED: TYMS (inhibitor; biochemical pActivity 8.92)
PLEVITREXED: TYMS (inhibitor; biochemical pActivity 9.36; cellular pActivity 8.85); TMP1 (inhibitor)
CAPECITABINE: TYMS (inhibitor; drug target); TMP1 (inhibitor)
PD167632: TYR (biochemical pActivity 4.16)
LC3-mHTT-IN-AN2: TYR (biochemical pActivity 4.21); FFP (biochemical pActivity 4.05); MAP1LC3B (biochemical pActivity 6.7)
norfuraneol: TYR (biochemical pActivity 4.3)
N-TRANS-FERULOYLDOPAMINE: TYR (biochemical pActivity 4.3); ACHE (biochemical pActivity 5.07)
PD088138: TYR (biochemical pActivity 4.52); TRIM24 (biochemical pActivity 6.66); TRIM33 (biochemical pActivity 6.52)
ASKENDOSIDE B: TYR (biochemical pActivity 4.86)
PD179007: TYR (biochemical pActivity 5.76); PPO2 (biochemical pActivity 5.76)
Tyrosinase-IN-7: TYR (biochemical pActivity 5.8; cellular pActivity 6.26)
STEPPOGENIN: TYR (biochemical pActivity 6.01); CYP19A1 (biochemical pActivity 5.66)
Resorcinol compound 14: TYR (biochemical pActivity 6.43); MCAM (biochemical pActivity 6.46); PPO2 (biochemical pActivity 6.43)
GLYASPERIN C: TYR (biochemical pActivity 6.75)
PD172034: TYR (cellular pActivity 3.49)
PD172036: TYR (cellular pActivity 3.79)
PD172030: TYR (cellular pActivity 3.9)
PD172022: TYR (cellular pActivity 3.92)
PD172032: TYR (cellular pActivity 3.93)
PD172712: TYR (cellular pActivity 3.94)
PD172026: TYR (cellular pActivity 3.95)
TERRESTRIBISAMIDE: TYR (cellular pActivity 4.05)
PD172024: TYR (cellular pActivity 4.07)
PD172028: TYR (cellular pActivity 4.12)
PD172038: TYR (cellular pActivity 4.23)
PD144383: TYR (cellular pActivity 4.66)
PD127223: TYR (cellular pActivity 4.8)
PD181416: TYR (cellular pActivity 4.82)
